SIX5 (SIX homeobox 5)
Homo sapiens, ChEA3 tissue library, breast

Content: genes co-expressed with the factor in samples of this tissue

Co-expressed genes (300):
ZNF865, POLRMT, MIB2, LZTS2, TMEM259, LTBP3, FKBP8, MED25, DMPK, SPPL2B, PIP5K1C, TSC2, PLEKHH3, CIC, IDUA, SYMPK, PPP1R12C, CTBP1, PIGQ, BTBD2, FASTK, GRAMD1A, TELO2, WDR6, RHOT2,
SHC2, SNAPC4, CLCN7, FZR1, SCAF1, ZNF205, CAPN10, FAAP100, MAP1S, GAA, SF3A2, TNRC18, FHIP2B, SCRN2, PTOV1, NISCH, NFIC, TUBGCP6, OBSL1, TAF1C, INTS1, TLE2, MAPK8IP3, D2HGDH, ABHD17A,
APBB3, TNK2, RP11-514P8.6, PAK4, NCKAP5L, WDR24, TYK2, LRP3, MAP3K6, PKD1, ZC3H3, PKD1P6, DGKQ, ZDHHC1, LMF2, MAU2, IRF2BP1, HDAC7, NEURL4, ATP13A1, ANAPC2, ZNF213, RP11-1212A22.1, ATN1, FIZ1,
MXD4, RNF31, NOXA1, CNKSR1, CLASRP, ZNF358, ACAP3, HDAC10, PRR12, CAMTA2, TNFRSF14, SGSM2, SCAP, RING1, ARVCF, PTPN23, MED16, TP53I13, SNRNP70, TBKBP1, NCOR2, PNKP, MAP3K11, TMEM175, MEGF6,
GLIS2, RFNG, PIDD1, DHX34, MYO15B, RUSF1, SSBP4, WDR81, SBNO2, TECPR1, TBC1D17, PPP1R16A, FBXW5, SORBS3, RNPEPL1, RTEL1-TNFRSF6B, SLC2A4RG, WBP1, UBALD1, ADAMTS10, CRACR2B, PLXNB1, MZF1, TNS2, PNPLA7,
PLEKHM2, ARHGEF10L, ZBTB48, WDTC1, SLC38A10, MGRN1, INPP5E, ARHGEF17, LZTR1, AMDHD2, FBXO46, STK25, NUCB1, PPAN-P2RY11, EML3, CPLX1, ATP13A2, KMT2B, TRMT2A, CABIN1, PLD3, SCAMP4, SHARPIN, PHRF1, ARHGAP33,
WASH2P, PNPLA2, ARFGAP1, NFATC4, HSF4, MIER2, ZBTB7B, AGRN, MYL5, ANO8, ENKD1, LMF1, ARMC5, SLC26A1, AHDC1, PACS2, C1orf159, ZSCAN18, TSPOAP1, NUMA1, FAAH, HGS, CAPN15, MAN2C1, LAMB2,
NPDC1, HSF1, EHMT2, COL18A1, TCIRG1, DCAF15, RAB11B, MIIP, B4GALNT4, ZFTRAF1, CFAP410, TESK1, CRIP2, PRR36, PPP1R37, WASH7P, ATG4B, DMWD, BICRA, STRN4, GLI4, GPSM1, CPTP, MXRA8, DCHS1,
BRF1, XAB2, SLC49A3, DPP7, CEP170B, ADAMTS13, RHBDF1, CROCC, AKAP8L, AP1G2, ZNF862, ZNF775, USP20, LTBP4, FAM234A, LRCH4, AGAP3, PFKL, SH3GLB2, RABEP2, CACFD1, DTX3, TLE5, RAB11FIP3, HDAC5,
CAMSAP3, FBXW4, LAMA5, ZNF316, CPSF1, AC138969.4, PKD1P1, ZNF784, REPIN1, RHPN1, PICK1, SLC39A13, PARP10, SLC27A1, METTL25B, TEPSIN, TEAD3, CRIPAK, KRABD3, OGFR, ZNF444, DIPK1B, MAP2K7, SEMA6C, GPAA1,
DVL1, PLEKHA4, ZNF628, MCRIP1, EFS, CICP14, MAFK, TEKTIP1, SLC25A29, FBXL19, ZMIZ2, SCNN1D, PCED1A, RAB40C, FAM193B, EXOC3L1, EPN1, ZER1, IRX3, PLXNB2, STK11, SGSM3, TRABD, ADGRL1, FLYWCH1,
KAT2A, SCRIB, ENGASE, E4F1, RP11-949J7.8, VPS51, SLC22A17, SGSH, TAB1, INTS11, HEXD, RALGDS, INPPL1, ARID5A, CC2D1A, PRAG1, GSDMD, AKAP17A, WDR90, ECHDC2, LCAT, STAT6, MTA1, ZBTB17, ZNF692
